Set: quercetin TTD 00010442
Species: Homo sapiens
Database: Enrichr library DSigDB
Set type: genes related to a drug: targets, kinase assay hits, perturbation signatures and literature links
Resource: http://tanlab.ucdenver.edu/DSigDB/DSigDBv1.0/

Genes (57):
AHR, ALDH1A1, ALOX15, ALOX15B, AR, ATAD5, AVPR2, BLM, CLK3, CSNK1G1, CSNK1G2, CYP1A2, CYP2C19, CYP2C9, CYP3A4, DIRAS1, DRD1, EHMT2, ESR1, EZH2, F2, FEN1, GALK1, GCK, GPR35,
HIF1A, HPGD, HSD17B10, HSF1, HSP90AA1, HSPB1, KDM4E, MAP3K5, MAPT, MPHOSPH8, NEK2, NFKB1, NR3C1, PIK3CA, PIK3CG, PIM1, PIM2, POLB, POLH, POLI, POLK, PON1, RECQL, RNASEH1, SLK,
STK16, TDP1, TOP1, TOP2A, XDH, YES1, YWHAB
